# HT-1376

Organism: Homo sapiens
Source: Harmonizome dataset COSMIC Cell Line Gene CNV Profiles
Set type: cell line
Association: gene-cell line associations by copy number variation of gene across cell lines
Measurement: copy number variation by microarray

High copy number (298):
ZKSCAN4, H3C11, OR12D2, H4C13, H4C11, H4C12, CPPED1, TOB2P1, EMP2, H2BC15, LOC100129636, H2BC14, SHISA9, H2BC13, NKAPL, PGBD1, H3C10, OR2J3, TRIM27, OR2B3, MIR4718, ZSCAN9, LOC100131289, H2AC16, LOC401242,
H2AC15, H2AC14, OR2W1, OR12D3, ZSCAN12, TEKT5, ZSCAN26, NUBP1, ZSCAN31, OR14J1, GPX5, OR5V1, ATF7IP2, DEXI, ZKSCAN3, ZNF311, OR10C1, ZSCAN23, GPX6, H1-5, OR11A1, TXNDC11, ZKSCAN8P1, ZNF165, ZSCAN16,
H2AC17, OR2B6, TNFRSF17, ZKSCAN8, SNN, ZFP57, GABBR1, OR2H1, HLA-G, HLA-F, RSL1D1, MOG, H3C12, IFITM4P, ZC3H7A, HCG4, LOC554223, GSPT1, SNX29, HLA-F-AS1, UBD, OR2H2, ZSCAN12P1, H2BC17, BCAR4,
MAS1L, HSD17B7, ITLN1, NUF2, ARHGAP30, NOS1AP, MPZ, UFC1, SDHC, ITLN2, OLFML2B, PPOX, PFDN2, F11R, MIR556, CD244, RPL31P11, MIR4654, NIT1, ISL1, FCGR2A, FCRLB, FCRLA, TSTD1, LY9,
SH2D1B, CFAP126, HSPA6, LOC642366, ADAMTS4, DDR2, B4GALT3, DUSP12, USF1, SPATA46, C1orf226, KLHDC9, USP21, DEDD, NECTIN4, ATF6, PCP4L1, CAP2, SLAMF9, KCNJ9, UHMK1, NDUFS2, SLAMF7, MIR5187, PIGM,
APOA2, CD48, SNORA27, KIF13A, NR1I3, MBOAT1, ATP1A2, RGS5, KCNJ10, IGSF9, IGSF8, RBM24, TOMM40L, NUP153, RGS4, UAP1, FCER1G, STMND1, FAM8A1, ABCD3, EPHX4, PRL, HDGFL1, BTBD8, PEX19,
C1orf146, SOX4, GFI1, DCAF8, GLMN, NHLH1, CASQ1, F3, PEA15, ID4, BRDT, SLAMF1, ATP1A4, RPAP2, RWDD3, RPL5, VANGL2, EVI5, SUMO1P3, CNN3, DIPK1A, SNORA66, LOC729970, TGFBR3, FLJ31662,
E2F3, SLC44A3, SLAMF6, TLCD4-RWDD3, CD84, HFM1, CDC7, TLCD4, ALG14, SNORD21, COPA, NCSTN, BCAR3, MTF2, TMED5, LOC100129046, CCDC18, ARHGAP29, BARHL2, MIG7, DR1, FNBP1L, ZNF644, PTBP2, LOC100131564,
DPYD-AS1, MACC1, MACC1-AS1, TWIST1, FERD3L, SNX13, PRPS1L1, HDAC9, AHR, AGR3, AGR2, TSPAN13, CRPPA, MEOX2, ANKMY2, SOSTDC1, LRRC72, AGMO, DGKB, C7, PLCXD3, MROH2B, EGFLAM, NUP155, EGFLAM-AS2,
C6, GDNF-AS1, SPEF2, EGFLAM-AS4, WDR70, CPLANE1, SLC1A3, GDNF, MIR3650, LIFR, IL7R, LOC100506639, LOC100132356, ANXA2R, CAPSL, LOC646719, OSMR, OXCT1, NIPBL, RIMOC1, HMGCS1, LOC648987, ZBTB35, GHR, CCL28,
FBXO4, LOC153684, MIR580, MRPS30, CCDC152, TMEM267, C5orf34, SELENOP, PAIP1, UGT3A1, RANBP3L, SKP2, LMBRD2, UGT3A2, RAI14, RAD1, AGXT2, TTC23L, BRIX1, PRLR, HCN1, FGF10, DNAJC21, NNT, OR2J2,
RMI2, CLEC16A, PRM1, PRM3, PRM2, SOCS1, TNP2, HLA-H, CIITA, TVP23A, OR2B2, LITAF, SNORD32B, FCGR2B, FCGR2C, FCGR3B, HSPA7, FCGR3A, CCDC190, CDKAL1, DPYD, BZW2, CDH6

Low copy number (91):
- KRAS (KRas proto-oncogene, GTPase)
- DNAI7 (dynein axonemal intermediate chain 7)
- ETFRF1 (electron transfer flavoprotein regulatory factor 1)
- IRAG2 (inositol 1,4,5-triphosphate receptor associated 2)
- LINC02909 (long independently transcribed non-coding RNA 2909)
- BCAT1 (branched chain amino acid transaminase 1)
- MIR4302 (microRNA 4302)
- SSPN (sarcospan)
- RASSF8-AS1 (RASSF8 antisense RNA 1)
- RASSF8 (Ras association domain family member 8)
- INTS13 (integrator complex subunit 13)
- STK38L (serine/threonine kinase 38 like)
- BHLHE41 (basic helix-loop-helix family member e41)
- TM7SF3 (transmembrane 7 superfamily member 3)
- MED21 (mediator complex subunit 21)
- C12orf71 (chromosome 12 open reading frame 71)
- BMAL2 (basic helix-loop-helix ARNT like 2)
- FGFR1OP2 (FGFR1 oncogene partner 2)
- SMCO2 (single-pass membrane protein with coiled-coil domains 2)
- PPFIBP1 (PPFIB scaffold protein 1)
- PTHLH (parathyroid hormone like hormone)
- C2CD5 (C2 calcium dependent domain containing 5)
- MRPS35 (mitochondrial ribosomal protein S35)
- MANSC4 (MANSC domain containing 4)
- REP15 (RAB15 effector protein)
- CCDC91 (coiled-coil domain containing 91)
- KLHL42 (kelch like family member 42)
- CMAS (cytidine monophosphate N-acetylneuraminic acid synthetase)
- ABCC9 (ATP binding cassette subfamily C member 9)
- ST8SIA1 (ST8 alpha-N-acetyl-neuraminide alpha-2,8-sialyltransferase 1)
- OVCH1 (ovochymase 1)
- OVCH1-AS1 (OVCH1 antisense RNA 1)
- ERGIC2 (ERGIC and golgi 2)
- IPO8 (importin 8)
- FAR2 (fatty acyl-CoA reductase 2)
- CAPRIN2 (caprin family member 2)
- SOX5 (SRY-box transcription factor 5)
- TMTC1 (transmembrane O-mannosyltransferase targeting cadherins 1)
- FLJ13224 (uncharacterized LOC79857)
- KCNJ8 (potassium inwardly rectifying channel subfamily J member 8)
- SINHCAF (SIN3-HDAC complex associated factor)
- OVOS2P (ovostatin 2, pseudogene)
- LINC00941 (long independently transcribed non-coding RNA 941)
- LINC00477 (long independently transcribed non-coding RNA 477)
- DDX11 (DEAD/H-box helicase 11)
- DDX11-AS1 (DDX11 antisense RNA 1)
- BICD1 (BICD cargo adaptor 1)
- YARS2 (tyrosyl-tRNA synthetase 2)
- TSPAN11 (tetraspanin 11)
- DENND5B (DENN domain containing 5B)
- ITPR2 (inositol 1,4,5-trisphosphate receptor type 2)
- ETFBKMT (electron transfer flavoprotein subunit beta lysine methyltransferase)
- DNM1L (dynamin 1L)
- LDHB (lactate dehydrogenase B)
- AMN1 (antagonist of mitotic exit network 1 homolog)
- GYS2 (glycogen synthase 2)
- SYT10 (synaptotagmin 10)
- PKP2 (plakophilin 2)
- DENND5B-AS1 (DENND5B antisense RNA 1)
- RECQL (RecQ like helicase)
- RNU6-78P (RNA, U6 small nuclear 78, pseudogene)
- RESF1 (retroelement silencing factor 1)
- PYROXD1 (pyridine nucleotide-disulphide oxidoreductase domain 1)
- H3-5 (H3.5 histone)
- GOLT1B (golgi transport 1B)
- MIR920 (microRNA 920)
- PLEKHA5 (pleckstrin homology domain containing A5)
- AEBP2 (AE binding protein 2)
- ALG10 (ALG10 alpha-1,2-glucosyltransferase)
- PIK3C2G (phosphatidylinositol-4-phosphate 3-kinase catalytic subunit type 2 gamma)
- PLCZ1 (phospholipase C zeta 1)
- CAPZA3 (capping actin protein of muscle Z-line subunit alpha 3)
- MIR3974 (microRNA 3974)
- RERGL (RERG like)
- ETNK1 (ethanolamine kinase 1)
- SNORA75 (small nucleolar RNA, H/ACA box 75)
- SLCO1B1 (solute carrier organic anion transporter family member 1B1)
- SLCO1B7 (solute carrier organic anion transporter family member 1B7 (putative))
- FGD4 (FYVE, RhoGEF and PH domain containing 4)
- PDE3A (phosphodiesterase 3A)
- LOC100506393
- SLCO1C1 (solute carrier organic anion transporter family member 1C1)
- SLCO1A2 (solute carrier organic anion transporter family member 1A2)
- IAPP (islet amyloid polypeptide)
- SLCO1B3 (solute carrier organic anion transporter family member 1B3)
- PSG5 (pregnancy specific beta-1-glycoprotein 5)
- HLA-J (major histocompatibility complex, class I, J (pseudogene))
- PSG6 (pregnancy specific beta-1-glycoprotein 6)
- PSG4 (pregnancy specific beta-1-glycoprotein 4)
- HCG4B (HLA complex group 4B)
- LOC284344 (uncharacterized LOC284344)
